microRNA family: miR-320 (seed AAAGCUG)
Species: Homo sapiens
Database: TargetScanHuman 8.0
Description: Members: hsa-miR-320a AAAAGCUGGGUUGAGAGGGCGA; hsa-miR-320b AAAAGCUGGGUUGAGAGGGCAA; hsa-miR-320c AAAAGCUGGGUUGAGAGGGU; hsa-miR-320d AAAAGCUGGGUUGAGAGGA; hsa-miR-4429 AAAAGCUGGGCUGAGAGGCG
Method: default predictions from seed matches in 3' UTRs; a lower score predicts stronger repression

Cumulative weighted context++ score -0.4 or lower (52):
- GNAI1 (G protein subunit alpha i1)
- PCDHA2 (protocadherin alpha 2)
- HECTD2 (HECT domain E3 ubiquitin protein ligase 2)
- PCDHA10 (protocadherin alpha 10)
- PCDHA11 (protocadherin alpha 11)
- PCDHA7 (protocadherin alpha 7)
- UMAD1 (UBAP1-MVB12-associated (UMA) domain containing 1)
- PBX3 (PBX homeobox 3)
- KCNS3 (potassium voltage-gated channel modifier subfamily S member 3)
- DHX15 (DEAH-box helicase 15)
- PCDHA1 (protocadherin alpha 1)
- YOD1 (YOD1 deubiquitinase)
- PCDHA8 (protocadherin alpha 8)
- TENT4B (terminal nucleotidyltransferase 4B)
- SDHD (succinate dehydrogenase complex subunit D)
- DLX1 (distal-less homeobox 1)
- ONECUT2 (one cut homeobox 2)
- NABP1 (nucleic acid binding protein 1)
- PCDHA13 (protocadherin alpha 13)
- ST7-OT4 (ST7 overlapping transcript 4)
- SYNGR2 (synaptogyrin 2)
- PLPPR1 (phospholipid phosphatase related 1)
- RCN2 (reticulocalbin 2)
- ARPP19 (cAMP regulated phosphoprotein 19)
- GABRP (gamma-aminobutyric acid type A receptor subunit pi)
- POLR1C (RNA polymerase I and III subunit C)
- AGFG1 (ArfGAP with FG repeats 1)
- PCDHA3 (protocadherin alpha 3)
- KITLG (KIT ligand)
- DAZAP1 (DAZ associated protein 1)
- RBM24 (RNA binding motif protein 24)
- TRIAP1 (TP53 regulated inhibitor of apoptosis 1)
- PCDHA4 (protocadherin alpha 4)
- NXT2 (nuclear transport factor 2 like export factor 2)
- DESI2 (desumoylating isopeptidase 2)
- MYL12A (myosin light chain 12A)
- ARFIP1 (ARF interacting protein 1)
- RGS9BP (regulator of G protein signaling 9 binding protein)
- LINC01559 (long independently transcribed non-coding RNA 1559)
- PCDHA12 (protocadherin alpha 12)
- TFRC (transferrin receptor)
- PCDHA5 (protocadherin alpha 5)
- ARL8B (ARF like GTPase 8B)
- STARD4 (StAR related lipid transfer domain containing 4)
- PCDHA9 (protocadherin alpha 9)
- PCDHAC1 (protocadherin alpha subfamily C, 1)
- ETFA (electron transfer flavoprotein subunit alpha)
- FBXO28 (F-box protein 28)
- PCDHA6 (protocadherin alpha 6)
- YWHAH (tyrosine 3-monooxygenase/tryptophan 5-monooxygenase activation protein eta)
- PCDHAC2 (protocadherin alpha subfamily C, 2)
- DPY30 (dpy-30 histone methyltransferase complex regulatory subunit)

Score from -0.4 to -0.2 (110):
AC012123.1 AKT3 ALKBH5 AP3M1 ARMCX2 ASH2L ATF7IP2 BANP BCAP29 BMPR1A CCR7 CD274 CDH20 CDK13 CDK6 CISD2 CNKSR2 CNOT7 COPS2 CTDNEP1 DBN1 DDX42 DNER EFS EGR3
EIF2B1 EMC7 EOGT EREG FHIP2A FOXQ1 FTL FUS GTPBP8 HLTF HOXA10 INSM2 IRF6 KCNJ15 KLF13 KLF5 KLHDC9 KLHL36 KLLN KRIT1 LHFPL3 LMO3 MDK MED21 MSI2
MTDH MXI1 MYRF MZT1 NAA20 NCAPD3 NDRG3 NKX2-4 NPAS2 NRN1 PAPOLA PCSK7 PFKM PHF1 PI15 PLEKHA5 PLK3 POLE4 PPCS PRKAG2 PYGO2 RAB11A RAC1 RAD51 RAI2
RAP1A RASA1 RNF185 RP11-122A3.2 RP11-796G6.2 SAXO1 SCOC SEC63 SERINC3 SFTA3 SLC10A3 SLC10A7 SLC25A51 SLC28A3 SMARCD2 SMIM15 SPOPL SREK1 STAT4 TAMALIN TIMM8B TMEM106B TMEM108 TMEM123 TMEM255A
TMEM43 TMEM64 TPD52L2 TPM3 TSC22D4 TUSC3 VDAC1 VIM VPS37B ZNF286B

Score weaker than -0.2, or not scored (683):
ADARB1, MIER3, ONECUT3, PARD6G, ZCCHC8, DBNL, SRP19, COMMD3-BMI1, INVS, SCAI, PCDH19, HS6ST1, ZBTB16, INO80D, ING5, CHSY3, CASP9, ADGRL1, TRIM8, PRKAB2, MORC3, HEY1, SETD6, KCNC3, IRAK2,
COPS7B, ANKRD52, MEX3A, SRCAP, PRRT2, GMFB, WARS2, XPO1, ZNF280C, FANCF, SLIT3, TIPARP, CAPRIN1, PTCHD1, TWIST1, MSANTD4, ABCG1, RAD23B, MTMR12, MRFAP1, NRK, HIPK2, EMB, XIAP, CEP15,
ENPEP, SLC36A4, RAD51L3-RFFL, BPTF, TGFBR1, PUS7, ANKRD13A, ELOVL6, FKBP5, RNF150, PPP1R11, CENPF, MBLAC2, HS2ST1, HIVEP2, MSL1, DHDDS, HAS3, CMPK1, DCUN1D3, TBC1D15, IFT57, PDE3B, DMD, NRP1,
MBD1, ASCC1, S1PR1, MMP19, ITGB3, RUNDC1, ENAH, ESRRG, SMAP2, SERBP1, ETFBKMT, EEF1AKMT2, SASH1, KIF14, TMEM121B, PDK3, TSHZ3, TMCC1, AL590483.1, SOX4, ZBTB8A, ARHGEF39, KLHL14, XPR1, PAK5,
SENP5, MRPL22, PURB, MMP16, ELOC, TLL2, GNS, PRMT9, MPV17L, NEXMIF, YWHAE, CHEK1, LUC7L2, SIAH2, TFCP2, RNF24, P2RX7, SLC6A6, DCP1A, SPTLC2, FZD8, CNKSR3, PCDH1, MYEF2, PGAP4,
PPARGC1B, TPD52, ELAPOR1, XRCC5, SYT11, ERN1, YWHAZ, PLXNC1, CPOX, H3-3B, EIF4B, CHST8, UNKL, USP20, LAGE3, BMP6, CEMIP2, HSPB3, SGCB, ANKFY1, MMUT, KCMF1, SAMD4A, DLK1, CACNA1E,
FAM117B, FMC1-LUC7L2, LAS1L, OSBPL3, RPRD2, TBX18, CNBP, MYO10, SIN3A, SH3KBP1, SKAP2, GATA6, LOXL3, EYA4, SATB2, RAB18, PAQR3, SLC6A8, GJD2, MCTS1, FOXM1, MAP1LC3B, FAM135B, APBB2, MAT2A,
MRPL11, MED28, TRABD2B, ZNF292, SHB, CBL, USP15, TNKS, PCSK6, RHOBTB3, BLCAP, PDS5A, PARP8, FRMPD4, TNRC6C, ATXN3, B3GALNT2, DAP, MINDY3, PPM1H, SS18, MTCL3, TSC22D3, CNPY4, CDH2,
SNTB2, PPP2R2C, KMT5B, STK4, RGP1, RASSF8, STUM, SCO1, DCAF12, RBM33, GOLGA1, KCTD9, PMPCB, SMG7, PPP2CA, WIPF2, SRSF7, TMEM200C, RIMS4, ASS1, BMI1, SEMA3A, CSRNP3, RFFL, ISL2,
BAK1, CYTH1, KLHL15, NPFFR1, SOBP, DNAJA2, PDE10A, AGMAT, WDTC1, KCNK1, TMEM151B, TANC2, CEP41, DCBLD2, TOR1AIP2, RRP8, PTPRB, PARD6B, SH2D4B, MAK16, ZSWIM6, SF3B3, NR3C1, DPYSL3, ZBED6,
PLXDC2, CHIC1, GMEB1, EPOR, SREK1IP1, LRIG2, LTB4R, TSC1, EMILIN2, DOK6, HUNK, EPC1, DISP3, GPD1L, PPP1R3F, WWC2, RUNX1, ARID5B, PTGER3, TAOK1, RSF1, SLC5A3, KIN, PPIL2, MBD2,
SLC22A3, NEK9, NONO, SDK1, TBL1X, RPL15, ETV1, ZIC3, NDUFS1, EVX2, EXOC5, MGRN1, EXO1, HID1, ZC3H7B, STIM2, PIK3CA, VSTM4, LRP6, ENTPD4, HOXB4, ZMIZ1, NUP88, CYBRD1, HIF1AN,
ARFGEF2, OTUD7B, SHTN1, DNAJC3, HERPUD1, RTKN2, CRKL, SSBP2, KIAA1958, SPTSSA, HELZ, GSPT1, ATP11A, MAPK1, DLG2, LPIN3, HIF1A, SHISA7, DAB2, POPDC1, KMT2E, STRIP2, CDC73, ADGRE5, ZNF281,
KCNAB1, KAT6B, CHST7, ZBTB10, MARCHF9, CBARP, PPP1R16B, SEC22A, WLS, SHMT1, TAX1BP1, RUNX1T1, SMTNL2, ANKH, ZDHHC3, BOD1L1, ATRX, TIFAB, QSOX2, RETSAT, SYNPO, RETREG1, NR4A2, SND1, SMURF2,
NR2C2, ARF3, E2F1, AQR, TRAF7, ALG9, MEIS2, GTPBP2, SORCS1, SPCS2, KIAA0825, HECA, WDR1, SRPX2, CACNG2, IDE, ULK1, PRPF4, LRRFIP1, ASCC2, NXPH4, GABRB1, GPR61, MIER1, DTNA,
PTEN, ZNF207, MINDY2, SLC71A1, RMDN3, CHMP7, MLLT3, ADCYAP1, ABHD14B, RELT, GPR88, CRK, MOB3B, ARMC1, RBMS3, AC140061.12, KDSR, CNOT4, PFKFB3, PIK3R1, STAG2, VPS39, GLIS3, PRPS1, RRP1B,
FBXO42, EYA3, ACSS1, CRYBG1, USP14, SSPN, CLCN5, TERF2, THSD7A, RAP2C, TRAPPC8, ECPAS, GRIN2A, STK24, SFMBT1, UBE2Z, DHX40, COLEC10, FLRT3, KLF7, CYTH3, HIC2, RXRA, GPR75, CELSR3,
NFIA, CNNM2, MEX3B, MORC4, NUP37, ZNF652, ZNF516, RAPGEFL1, ACAP2, SMARCC1, ARL5A, CYRIB, FXR1, LEPROTL1, TFAP2C, TASOR, SUPT16H, RAB2A, USP44, BMP2K, PSMF1, CTPS1, MGAT2, MIDEAS, GOLGA3,
ZBTB7A, CACNA1C, NAA40, RAB39B, TNKS2, RHPN2, MFN1, GOT2, MAPK8IP3, CFL2, HSPH1, CALM3, ZC3H12C, NCDN, PAN3, IL1RAPL1, TFCP2L1, FAM199X, TLCD5, MRPS25, IPO7, MAGIX, RBM7, GBX2, PALM2AKAP2,
MITF, SLITRK3, CRNKL1, BAHD1, AZIN1, ARHGAP44, PPP1R3E, PRKG1, NKAP, ST3GAL1, RIMKLA, YIPF6, DLGAP4, PHC1, GHITM, MOB3C, ATL3, RAB27A, TRIM41, IPO5, ABHD13, HAPLN1, BICDL2, LRRC34, TNIK,
VPS36, FMNL3, FSD2, AGO3, SH2B3, SDHC, CA12, SCN1A, KLHDC10, DCUN1D1, GMCL1, NALF2, TRIM13, ELL2, FAM204A, IGF2BP3, TBX4, MAPK1IP1L, OTUD3, SMARCE1, NECAP2, ZNF664, VLDLR, RAP2B, TOMM70,
AGPS, EIF5A2, ZNF704, PHOX2B, HACD3, TSC22D2, PDE4D, KRI1, CYLD, PDCD4, KDM7A, E2F2, SLC7A6OS, MTF2, DR1, PGR, ZMYM4, TLK2, ZDHHC21, PLCG1, BCAT1, TBX2, NSUN3, UBXN4, KDM5A,
ITPA, SON, CALN1, RIT1, SUSD6, THUMPD3, CHGA, C21orf91, MASTL, FLNC, LDLRAD4, JAKMIP3, GPBP1, YWHAQ, FUT9, PCSK1, EIF3J, YAF2, PHF8, ST6GAL2, USP46, KIAA1549, MN1, SHPK, RSU1,
RAD9A, RANBP2, IKZF1, BRWD3, GXYLT1, RBBP5, NAP1L5, GDF5-AS1, ZFP91, GABPB2, NEDD4L, PAK1, ZBTB37, GDAP1, EPN2, LRRC4, SALL4, RGS5, PPP1CB, CISD1, CCND2, RAB3GAP2, YIPF5, CREB3L2, FZD3,
PBX1, GNAL, SMU1, GPR107, CLASP1, SERPING1, NIPAL1, WAC, TMEM167B, AGPAT3, KCND3, ILDR2, TM7SF2, PRR14L, SESN3, IL6R, BCKDK, HNRNPF, TGFBR2, HLCS, ZNF804B, CPD, DAG1, CREBRF, NCKAP1,
C1GALT1, VKORC1L1, RBM23, MBNL3, ACVR2B, SMG1, SLC25A12, LMLN, MAP7, DNAJC16, C15orf61, ARL5B, WNT9B, RPS24, NEGR1, AK4, TWF1, SLC48A1, HSPA4, CALD1, DELE1, SESTD1, AL161915.1, SLCO1A2, LRRC40,
PAIP2B, CPEB1, NLN, EVI5, GGCX, MANEAL, WRNIP1, SP1, ETS2, N4BP1, BCAS3, HNRNPC, TMEM192, DHX30, ADAM10, AIF1L, PCGF5, TANC1, PCGF3, RAD18, RNF20, DCC, NRL, CCDC80, SLC7A14,
GID4, CKAP5, TFAP2B, PDZD8, NUFIP2, ORC2, ATG14, DENND5B
